Organism: Drosophila melanogaster
Source: Alliance of Genome Resources disease annotations
Evidence codes: IEA electronic annotation

Associated genes (1):
- Bdp1 (B double prime 1): implicated via orthology, IEA based on BDP1 (Hsa)

Disease: autosomal recessive nonsyndromic deafness 112
An autosomal recessive nonsyndromic deafness characterized by postlingual progressive sensorineural hearing impairment that has material basis in homozygous or compound heterozygous mutation in the BDP1 gene on chromosome 5q13.2.
Identifier: DOID:0111637
Synonyms: autosomal recessive deafness 112; BDP1-RELATED CONDITION; DFNB112; HEARING LOSS, AUTOSOMAL RECESSIVE 112
Parent terms: is a autosomal recessive nonsyndromic deafness
